# Selective Tooth Agenesis 1

Organism: Rattus norvegicus
Source: Rat Genome Database disease ontology annotations
Evidence codes: ISO sequence orthology

Genes annotated directly (2):
- Bmpr2 (bone morphogenetic protein receptor type 2): ISO from ClinVar PMID:25741868
- Msx1 (msh homeobox 1): ISO from OMIM; ISO from ClinVar PMID:12807959

Identifier: DOID:9005151
Synonyms: HYD1; Hypodontia Oligodontia 1; SECOND PREMOLARS AND THIRD MOLARS, ABSENCE OF; Selective tooth agenesis 1, with or without orofacial cleft; STHAG1
Parent terms: is a tooth agenesis
